# No Spontaneous Movement MP:0001404

Organism: Mus musculus
Source: Enrichr library MGI Mammalian Phenotype Level 4 2024
Set type: genes associated with a phenotype
Resource: http://www.informatics.jax.org/

Genes (77):
- Birc6 (baculoviral IAP repeat-containing 6)
- Stmn2 (stathmin-like 2)
- Robo1 (roundabout guidance receptor 1)
- Npas3 (neuronal PAS domain protein 3)
- Prkab1 (protein kinase, AMP-activated, beta 1 non-catalytic subunit)
- Nbea (neurobeachin)
- Slc26a9 (solute carrier family 26, member 9)
- Ebf1 (early B cell factor 1)
- Tomm6 (translocase of outer mitochondrial membrane 6)
- Ryr1 (ryanodine receptor 1, skeletal muscle)
- Dtx4 (deltex 4, E3 ubiquitin ligase)
- Stac3 (SH3 and cysteine rich domain 3)
- Foxg1 (forkhead box G1)
- Jak3 (Janus kinase 3)
- Erbb3 (erb-b2 receptor tyrosine kinase 3)
- Gnptab (N-acetylglucosamine-1-phosphate transferase, alpha and beta subunits)
- Lrp4 (low density lipoprotein receptor-related protein 4)
- Tmcc2 (transmembrane and coiled-coil domains 2)
- Agrn (agrin)
- Fgfrl1 (fibroblast growth factor receptor-like 1)
- Atg7 (autophagy related 7)
- Ift56 (intraflagellar transport 56)
- Suox (sulfite oxidase)
- Katnip (katanin interacting protein)
- Ncoa2 (nuclear receptor coactivator 2)
- Htra2 (HtrA serine peptidase 2)
- Arhgap28 (Rho GTPase activating protein 28)
- Celsr1 (cadherin, EGF LAG seven-pass G-type receptor 1)
- Adamts1 (ADAM metallopeptidase with thrombospondin type 1 motif 1)
- Chrng (cholinergic receptor, nicotinic, gamma polypeptide)
- Hdac4 (histone deacetylase 4)
- Dbn1 (drebrin 1)
- Fgf3 (fibroblast growth factor 3)
- Olig2 (oligodendrocyte transcription factor 2)
- Enkur (enkurin, TRPC channel interacting protein)
- Ammecr1l (AMME chromosomal region gene 1-like)
- Mycn (Mycn proto-oncogene, bHLH transcription factor)
- Nrg1 (neuregulin 1)
- Tshz3 (teashirt zinc finger family member 3)
- Rbm48 (RNA binding motif protein 48)
- Ilf3 (interleukin enhancer binding factor 3)
- Cyb5b (cytochrome b5 type B)
- Chmp2b (charged multivesicular body protein 2B)
- Lhx5 (LIM homeobox protein 5)
- Ache (acetylcholinesterase)
- Fkbp4 (FK506 binding protein 4)
- Phgdh (3-phosphoglycerate dehydrogenase)
- Rnf5 (ring finger protein 5)
- Mapk6 (mitogen-activated protein kinase 6)
- Gnas (GNAS complex locus)
- Cluh (clustered mitochondria homolog)
- Rnf4 (ring finger protein 4)
- Myog (myogenin)
- Dll1 (delta like canonical Notch ligand 1)
- E2f3 (E2F transcription factor 3)
- Slc25a1 (solute carrier family 25 (mitochondrial carrier, citrate transporter), member 1)
- Rnf19b (ring finger protein 19B)
- Snap25 (synaptosomal-associated protein 25)
- Dhcr7 (7-dehydrocholesterol reductase)
- Cnpy2 (canopy FGF signaling regulator 2)
- Musk (muscle, skeletal, receptor tyrosine kinase)
- Lgr5 (leucine rich repeat containing G protein coupled receptor 5)
- Tmem132e (transmembrane protein 132E)
- Hycc1 (hyccin PI4KA lipid kinase complex subunit 1)
- Sack1h (scaffolding CK1 anchoring protein H)
- Tph2 (tryptophan hydroxylase 2)
- Ltn1 (listerin E3 ubiquitin protein ligase 1)
- Nxn (nucleoredoxin)
- Hdac2 (histone deacetylase 2)
- Slc32a1 (solute carrier family 32 (GABA vesicular transporter), member 1)
- Ebf2 (early B cell factor 2)
- Fbxo45 (F-box protein 45)
- Strn4 (striatin, calmodulin binding protein 4)
- Cacna1s (calcium channel, voltage-dependent, L type, alpha 1S subunit)
- Cacna2d2 (calcium channel, voltage-dependent, alpha 2/delta subunit 2)
- Fos (Fos proto-oncogene, AP-1 transcription factor subunit)
- Atp1a2 (ATPase, Na+/K+ transporting, alpha 2 polypeptide)
